Child Development Disorders, Pervasive
Homo sapiens, miEAA, HMDD precursor

microRNAs (2):
hsa-mir-106b hsa-mir-23a
